Set: PMC2781822__F2
Species: Homo sapiens
Database: Harmonizome dataset PFOCR Pathway Figure Associations 2023
Description: Resolution of immune activation defines nonpathogenic SIV infection (Pathway Figure Optical Character Recognition, )
Study: PMC2781822
Link: https://pfocr.wikipathways.org/figures/PMC2781822__F2.html
Set type: pathway

Genes (7):
MTOR, TLR7, TRAF6, IRAK1, PDC, IRF3, MYD88
